# abnormal sex gland physiology

Organism: Mus musculus (genes given as human orthologs)
Source: Harmonizome dataset MPO Gene-Phenotype Associations
Set type: phenotype
Association: gene-phenotype associations from phenotyping studies of knockout mice
Measurement: association by various assays depending on phenotype

any functional anomaly of any of the organized aggregations of cells that function as secretory or excretory organs and are associated with reproduction (Mammalian Phenotype Ontology, MP_0005647)

Genes (52):
- GSX1 (GS homeobox 1)
- CYP7B1 (cytochrome P450 family 7 subfamily B member 1)
- AIRE (autoimmune regulator)
- INHA (inhibin subunit alpha)
- CHST8 (carbohydrate sulfotransferase 8)
- NKX3-1 (NK3 homeobox 1)
- ESR1 (estrogen receptor 1)
- SCRIB (scribble planar cell polarity protein)
- LHB (luteinizing hormone subunit beta)
- CSF1R (colony stimulating factor 1 receptor)
- RSPO1 (R-spondin 1)
- VIP (vasoactive intestinal peptide)
- FADS2 (fatty acid desaturase 2)
- PTGFR (prostaglandin F receptor)
- NPC1 (NPC intracellular cholesterol transporter 1)
- TMPRSS2 (transmembrane serine protease 2)
- LHCGR (luteinizing hormone/choriogonadotropin receptor)
- LHX3 (LIM homeobox 3)
- SIRT1 (sirtuin 1)
- GAL (galanin and GMAP prepropeptide)
- NR0B2 (nuclear receptor subfamily 0 group B member 2)
- ARID4A (AT-rich interaction domain 4A)
- PLD6 (phospholipase D family member 6)
- CYP19A1 (cytochrome P450 family 19 subfamily A member 1)
- ADRA1B (adrenoceptor alpha 1B)
- KIF1C (kinesin family member 1C)
- SAFB (scaffold attachment factor B)
- NOS3 (nitric oxide synthase 3)
- STAT5A (signal transducer and activator of transcription 5A)
- NR1H3 (nuclear receptor subfamily 1 group H member 3)
- CELF1 (CUGBP Elav-like family member 1)
- GNRH1 (gonadotropin releasing hormone 1)
- CSF1 (colony stimulating factor 1)
- ACSBG1 (acyl-CoA synthetase bubblegum family member 1)
- TNF (tumor necrosis factor)
- NKX2-1 (NK2 homeobox 1)
- NPR1 (natriuretic peptide receptor 1)
- CDKN1B (cyclin dependent kinase inhibitor 1B)
- MCM9 (minichromosome maintenance 9 homologous recombination repair factor)
- FSHR (follicle stimulating hormone receptor)
- LGR4 (leucine rich repeat containing G protein-coupled receptor 4)
- SLC14A1 (solute carrier family 14 member 1 (Kidd blood group))
- GHR (growth hormone receptor)
- AHR (aryl hydrocarbon receptor)
- HSF2 (heat shock transcription factor 2)
- HTR3A (5-hydroxytryptamine receptor 3A)
- HOXB13 (homeobox B13)
- MEI4 (meiotic double-stranded break formation protein 4)
- FANCA (FA complementation group A)
- ZGLP1 (zinc finger GATA like protein 1)
- LDHC (lactate dehydrogenase C)
- FOXC1 (forkhead box C1)

Link: http://www.informatics.jax.org/searches/Phat.cgi?id=MP:0005647
